NONMMUG010172
Mus musculus, miEAA, NPInter precursor

microRNAs (3):
mmu-mir-148b, mmu-mir-152, mmu-mir-148a
